Organism: Homo sapiens
Source: Harmonizome dataset GO Biological Process Annotations 2023
Set type: biological process
Association: gene-biological process associations from curated gene annotations
Measurement: association by literature curation

Genes (10):
PDGFB, CORO1B, SYAP1, HAS2, MTSS2, FER, HYAL1, HAS1, MARS1, HDAC1

Gene list: response to platelet-derived growth factor
Any process that results in a change in state or activity of a cell or an organism (in terms of movement, secretion, enzyme production, gene expression, etc.) as a result of a platelet-derived growth factor stimulus. (Gene Ontology, GO_0036119)
Link: http://amigo.geneontology.org/amigo/term/GO_0036119
